GO term: regulation of angiogenesis
Species: Rattus norvegicus
Database: Gene Ontology annotations
Description: Any process that modulates the frequency, rate or extent of angiogenesis.
Identifier: GO:0045765
Parent terms: is a regulation of anatomical structure morphogenesis; is a regulation of vasculature development
Regulates: regulates angiogenesis
Child terms with annotated genes: negative regulation of angiogenesis (162); positive regulation of angiogenesis (216); regulation of vascular wound healing (14); regulation of sprouting angiogenesis (71); regulation of blood vessel branching (8)
Aspect: biological process
Further genes annotated only to more specific terms: 346
Evidence codes: IBA biological aspect of ancestor; IEA electronic annotation; IGI genetic interaction; IMP mutant phenotype; ISO sequence orthology; ISS sequence or structural similarity; NAS non-traceable author statement; TAS traceable author statement

Genes annotated directly (17):
- Vash1 (vasohibin 1): involved in, IEA; IBA
- Emp2 (epithelial membrane protein 2): involved in, ISS; ISO
- Vegfc (vascular endothelial growth factor C): involved in, TAS PMID:11683876; IEA
- Bmper (BMP-binding endothelial regulator): involved in, IBA
- Cxcr2 (C-X-C motif chemokine receptor 2): involved in, IMP PMID:27879294
- Ppp1r15a (protein phosphatase 1, regulatory subunit 15A): involved in, IMP PMID:10611347
- Egln1 (egl-9 family hypoxia-inducible factor 1): involved in, ISS; ISO
- Tek (TEK receptor tyrosine kinase): acts upstream of or within, ISO | involved in, IEA
- Prok1 (prokineticin 1): acts upstream of or within, ISO | involved in, NAS PMID:12054613
- Mir132 (microRNA 132): acts upstream of negative effect, IGI with RNAcentral:URS0000028BB8_10116 (part of negative regulation of cellular response to oxidative stress) PMID:29207094; IGI with RNAcentral:URS00006054DA_10116 (part of negative regulation of cellular response to oxidative stress) PMID:29207094
- Vash2 (vasohibin 2): involved in, IEA
- Rnh1 (ribonuclease/angiogenin inhibitor 1): involved in, IBA; ISO
- Lep (leptin): involved in, ISS; IEA; ISO
- Tspan12 (tetraspanin 12): involved in, ISS; IEA; ISO
- Nf1 (neurofibromin 1): acts upstream of or within, ISO | involved in, ISS; ISO
- Ets1 (ETS proto-oncogene 1, transcription factor): involved in, ISS; ISO
- Angpt2 (angiopoietin 2): involved in, IEA

Genes annotated directly: acts upstream of or within, ISO (4):
Id1, Serpine1, Mapk7, Fkbpl

Genes annotated directly: involved in, ISO (8):
- Sp100 (SP100 nuclear body protein)
- Or10j5 (olfactory receptor family 10 subfamily J member 5)
- Efna1 (ephrin A1)
- Tnfrsf12a (TNF receptor superfamily member 12A)
- Rapgef3 (Rap guanine nucleotide exchange factor 3)
- Ninj1 (ninjurin 1)
- Pik3cg (phosphatidylinositol-4,5-bisphosphate 3-kinase, catalytic subunit gamma)
- Pde3b (phosphodiesterase 3B)

Genes annotated directly: involved in, IEA; ISO (6):
Adgra2, Epha2, Itga5, Plxnd1, Reck, Wars1
